Organism: Homo sapiens
Source: Harmonizome dataset TargetScan Predicted Nonconserved microRNA Targets
Set type: microRNA
Association: target gene-microRNA associations predicted using nonconserved miRNA seed sequences
Measurement: association by computational motif search

Genes (835):
CDHR1 BACE2 HMMR PNPO NIPAL2 DDX17 SGMS1 EFCAB13 PPM1M CD300LD-AS1 AHCY CFAP410 RPP25L MPC1 RBM43 SORCS1 RAP1A RHBDD2 AGBL3 SEC31A STK16 HSD17B13 ZNF35 PCDHB13 PHB1
CETP TMEM106C CLPSL1 ABCB5 CMYA5 BLTP3A HOXB9 NPR2 REG1B ENTPD5 APPL2 KLRC3 CCDC169-SOHLH2 SLC9C2 NPAP1 UBE2A RAP1GDS1 COG6 GJC2 WDFY2 CPN2 AURKA OXCT2 DFFA HNF4A
NLN SNX33 SOHLH2 KCNA7 DYTN MYOM1 RTKN RAB5B L1TD1 PAX1 ZNF365 LRP2BP CMKLR1 AR S1PR5 HCLS1 TMEM62 TMEM203 SIRPG GATA4 ADAR SMR3B OSBPL3 SIRPB1 CD5L
SLAMF7 LTK SIAH3 ABCB9 WFDC12 DDR2 LSG1 MYO9B PRMT2 KCNJ5-AS1 LINGO1 BMP7 GUCA1B ZDHHC18 C22orf39 FFAR3 KCTD13 RNF170 BCAT2 PHF19 PHYHD1 CNNM1 STAG3 MEIS3 PLA2G2A
NPR1 HECTD4 MEPCE KSR2 CHRNB4 ETV6 NAV2 PTGES SEMA4G F11 SLC25A17 HDAC8 CERS2 CHST14 PEAK1 SLC35D4 CAPN12 IGFBP4 AP1S1 CCDC172 PBXIP1 PDE6G MYBPC3 SLC6A9 PKLR
HNRNPA2B1 PRDX5 NTRK2 VWA5B2 MTMR3 DUOX1 ELMO1 CASC3 EFHC1 USP37 ARRDC5 CERCAM PIK3C2B GPR156 DACT1 CDH15 NEUROD4 MICU1 ALOX15 BORCS6 SGSH COL3A1 CAMSAP1 GPCPD1 ACER2
OCLN FLOT2 UCP3 TSFM KRT76 CDCA8 DOCK6 CHD8 SNX5 FMOD HSD3B7 IDO2 AIPL1 DLX2 TNFSF9 PBX2 LSAMP CCNYL1 ZNF710 ELP3 CDKAL1 RBM4B ADAMTSL4 WBP4 OPA3
G6PC3 SMIM9 TMEM217 DPYSL5 MAPT ZYX PIK3CD FZD10 LSM8 GRN SIPA1 ZNF552 ATAT1 TNFSF13B CUEDC1 ZNF493 KCNJ10 CWC27 PLAGL2 LRFN1 RFK PURG RBM6 GM2A PI4KB
C10orf88 CADM1 LPAR4 XPNPEP3 PPP1R15B RNF44 ZNF850 STAT2 GLB1 ZFHX3 HIP1 NISCH ZNF385A HGSNAT LCTL TFCP2L1 ZFP90 INPP5K ADAM21 TMT1A GDF11 UAP1L1 ZNF449 UBXN6 CHURC1-FNTB
SGCG SRP54 DTX1 PSMD9 ZNF480 SYCP3 MAX SNX25 PRAP1 ARL6IP5 CD276 METTL21A PCDHB9 KICS2 RNF103 MON1B SIGLEC9 ZNF317 FNTB MSANTD3-TMEFF1 IMP3 KIF11 FADS1 PHYHIPL OPRD1
TM4SF20 PDGFRB KIF1B GFOD1 NRSN2 CRY2 MSS51 ESRRG LCORL CD8A ADISSP LRRTM1 GABRG2 PLXNA4 RAB14 FBN2 DERL3 ZNF407 MED15 ZNF461 SLC15A5 SMARCB1 ASPH FBXL7 PTK2
PML ZNF177 COL9A1 DCTN5 MRPL44 KRT38 CETN2 TMEFF1 ITGA11 LRRC18 FSHB CS ARHGAP23 SNX27 VARS2 CITED2 HTR1F ZNF559-ZNF177 SLC35F6 ZNF302 RYR3 CD44 SNU13 TMEM164 PDK2
PABIR3 CUL1 TNFRSF11A GNG3 WDR48 ANO6 POU4F1 CD160 DDAH2 VPS37C ZDHHC8 RPRD2 NIPAL4 DTX4 SLU7 HOXD4 MYCL ADRA1A GINS1 CREB3 TRMT10B CDH13 EHBP1 TP53INP2 NBPF15
NBPF11 ZNF518B BAZ1A NFYC CLCN7 KRTAP3-1 UBE2O SNCAIP CNGA2 RANBP3 FRMD4A SNAPC3 VXN PRAG1 MRPL10 ZNF337 PFKFB2 RNF41 BRIP1 RAB11FIP5 CTF1 SEM1 SIGLEC14 CYP2B6 FER1L6
OMG SYNJ2 PRICKLE3 TFG RIOX2 TSPAN31 CSAD CD177 BRME1 CDC50B DNAJC7 TTLL5 TMPRSS5 CENPO PIK3C2A TP53AIP1 PPP1R18 ABCC3 CASP10 SART1 ECPAS CACHD1 KIAA1210 TFAP2A MED26
SIPA1L3 ELAPOR2 SYNGR4 GNAQ SERPINB5 AHCYL2 IL6R DNAJC21 ZKSCAN5 PAPPA2 IMPA1 CARTPT TNFSF12 IL2RB UTP11 GPC3 LRRC25 SLC30A8 PDPR SLC1A3 JCAD MIP UBE3C KCNK15 PRMT6
DNA2 L1CAM GRIK2 CDC6 MBP SLC22A6 RIOK3 BKGD NEMP2 MPRIP TTI1 SEC31B STING1 SPTLC2 ALDH2 FXN MYRF DSEL TBC1D9B RERE PGPEP1 KRT82 FAN1 MEIOB NSD2
STAC SPIC RFFL CLEC1A CYB561D1 FJX1 RCC1 PHACTR4 SLC17A9 GOLM2 ATP8B1 ATXN2 CECR2 RNASE11 GOLGA6L1 MMGT1 MNT KRT71 SPOP ALG2 GOLGA6L6 GIMAP4 PEX11B SPSB1 ZNF687
H1-0 DDX18 CEP68 NME9 CNTD1 P2RX6 ADARB2 THBD LTO1 CASP14 NIBAN2 ZC3H10 PCYT1A MED27 HTR2A WEE1 VAV3 SQOR YWHAQ KIF5A TULP3 IMPDH1 COMMD9 TLR6 SAMD9L
RELL1 AGTRAP NCAN PDE4A SIK3 ZNF70 AIF1L ROBO3 LAMTOR4 ARHGAP30 CD79A CAPNS2 DDX46 SAMD12 SPDYE3 MID2 SS18 ARHGAP1 FAXDC2 MICAL2 PRPSAP2 TMEM80 KLF3 SPRING1 ARMH3
FAM234B FAM169A USB1 PTCHD4 CEP55 ALOXE3 ISLR NALF2 SEC14L3 KRTAP5-2 ZNF782 S100A10 GLE1 PPL NSG2 TTBK1 LOC253044 LMNA NANP APLNR NLRC5 TNR ARMCX6 SGCA CDCA5
HLA-DRB4 LOC554223 RBM15B TMEM242 EPHA8 ZBTB37 FGR MTA2 PNO1 NCCRP1 ARL13A FCER1G NPY2R CHST4 TRAPPC3 CCDC3 NECTIN1 RAPGEF1 KCNA5 NCSTN NDUFS1 ZIC2 TMEM108 RAB39A TGM4
TAP1 MOXD1 ADGRE5 HPCAL1 TMEM138 DISC1 ZBTB2 RAB3IL1 ITSN1 CRTC2 RASGEF1B ADD2 E2F6 HACL2 STRN4 ZYG11B C1orf94 PODXL MOB3B DMKN WNT9B RBMS3 OPN4 NEGR1 UBXN7
PTTG1IP OAS2 SLC2A4 HDAC11 OSTM1 SLC23A2 HEG1 WDR47 MIEF2 OLFML3 PLEK2 DPH6 SLC10A2 NOS1AP BMERB1 STX3 ZNF451 MSN OTUD6A MAFG SLC2A14 CHD9 TCF7 SPRY4 ELK4
HLA-DRB3 SSH1 SFXN3 LRRC3 NANOG HCFC1R1 FGF23 HMGXB3 ZNF335 GRHL2 XPO4 LRATD2 SESN2 RASSF5 KEL DNAJC18 LRRC58 BRWD3 UBE2Q1 HNRNPD MOSPD3 CEP41 SECISBP2L KRTAP5-10 NPR3
INAFM1 C1orf198 ABL2 SHC3 CKAP2 SLC38A12 TRNT1 DGKI ARHGEF10 PAPOLA APCDD1L PAFAH1B2 C17orf58 SERPINB8 BCAS4 CD8B PTBP1 TAFA3 SEMA4A RBM23 RIBC1 VTA1 ARL8A LIMS2 NCBP3
CHMP5 NAA11 DMC1 TNS1 TMEM70 KLHL13 FNTA CPLX2 TBC1D24 SUPT3H KRT31 CENPV MAT2A STEAP4 SHISA5 TMEM237 TKFC SCRN2 PPCDC BCL2L13 KRT72 ITGA10 WIPF1 ZNF185 FBXO22
HLA-DRB1 NIT2 TAT SEMA3D MS4A8 AGAP2 TUBG2 WDR91 GPR65 SULT1A4 SULT1A3 DHFR ENTREP2 KIAA0513 LRRTM2 CARD18 PHB2 PSD4 ARHGEF6 ICAM4 PPP2R5B SLC2A3 POLDIP3 NRN1 KIR2DS2
GABRA3 EOLA1 CCDC69 CARNS1 ARPC4 NXF1 ACTR1A AK9 IQCC KIR2DS4 ABCD1 ETNK2 TMEM9B SERPINA1 MAGI1 RAB3D SUSD6 COQ10A CRISPLD2 MME SMYD5 U2SURP KHK LRRC10 SYNPO2L
ATP6V1G2 EPO C15orf62 DIPK1C RUNDC3B NT5DC2 ASPRV1 PPP1R9B THAP7 HPDL CCDC190 CHAF1B MLKL NLGN2 RP9 SCGB3A2 NCAM1 SMARCC2 CXCL5 NFAT5 UBIAD1 RPRD1B PHF23 PARP11 JDP2
RTKN2 ERF ABAT C11orf16 LHFPL4 RNFT2 MS4A6A FATE1 RPS24 PNP SH3BGRL3 NLRC3 DRD5 ZNF22 CBX6 SLC25A18 AMZ1 EFCAB5 DNM1 ABCC4 EGR1 ZMYND11 UBQLN4 ADGRA1 FOSL2
BPHL BBS4 MYL4 LUZP1 HOXA11 ZNF496 KRTAP4-8 PRG2 GPATCH8 CCL7 JAKMIP3 ZNRF1 GPX3 ACSS2 ZNF71 HDAC5 SPATA12 SH3PXD2B TPMT SNX19 CUL2 PPP1R12B STOM RCVRN BACH1
NOL4L RBP5 FAM53C ATG2B CCDC43 TRIR USP22 PRRX1 LTA CCDC32 KRTAP4-9 WNT5A IQSEC1 ILDR2 CD93 ZNF841 IGF1 ARHGEF11 SLC37A1 ARG2 SP2 LMNTD1 FSTL3 AP4E1 DOCK5
PPIE SPATA31D4 SLC9A1 PRRT4 SLC5A12 PRRT2 COG1 CCND3 INPP4B ZCCHC3

Gene list: hsa-miR-1321
microRNA 1321. microRNAs (miRNAs) are short (20-24 nt) non-coding RNAs that are involved in post-transcriptional regulation of gene expression in multicellular organisms by affecting both the stability and translation of mRNAs. miRNAs are transcribed by RNA polymerase II as part of capped and polyadenylated primary transcripts (pri-miRNAs) that can be either protein-coding or non-coding. The primary transcript is cleaved by the Drosha ribonuclease III enzyme to produce an approximately 70-nt stem-loop precursor miRNA (pre-miRNA), which is further cleaved by the cytoplasmic Dicer ribonuclease to generate the mature miRNA and antisense miRNA star (miRNA*) products. The mature miRNA is incorporated into a RNA-induced silencing complex (RISC), which recognizes target mRNAs through imperfect base pairing with the miRNA and most commonly results in translational inhibition or destabilization of the target mRNA. The RefSeq represents the predicted microRNA stem-loop. [provided by RefSeq, Sep 2009] (NCBI Entrez Gene Database, 100302171)
Link: http://www.targetscan.org/cgi-bin/targetscan/vert_70/targetscan.cgi?mirg=hsa-miR-1321
